TG(18:1(9Z)/20:4(8Z,11Z,14Z,17Z)/22:4(7Z,10Z,13Z,16Z))
Homo sapiens, Harmonizome dataset HMDB Metabolites of Enzymes

Link: http://www.hmdb.ca/metabolites/HMDB50212
Set type: metabolite
Association: protein-metabolite associations by manual literature curation
Measurement: association by literature curation

Genes (34):
- LIPE (lipase E, hormone sensitive type)
- APOA4 (apolipoprotein A4)
- P4HB (prolyl 4-hydroxylase subunit beta)
- DGAT1 (diacylglycerol O-acyltransferase 1)
- SLC27A1 (solute carrier family 27 member 1)
- MTTP (microsomal triglyceride transfer protein)
- CEL (carboxyl ester lipase)
- PNLIPRP1 (pancreatic lipase related protein 1)
- CPT1B (carnitine palmitoyltransferase 1B)
- MGLL (monoglyceride lipase)
- APOB (apolipoprotein B)
- CD36 (CD36 molecule (CD36 blood group))
- CES1 (carboxylesterase 1)
- APOE (apolipoprotein E)
- LPL (lipoprotein lipase)
- LIPA (lipase A, lysosomal acid type)
- DGAT2 (diacylglycerol O-acyltransferase 2)
- PNLIP (pancreatic lipase)
- PNLIPRP2 (pancreatic lipase related protein 2 (gene/pseudogene))
- LIPG (lipase G, endothelial type)
- MOGAT2 (monoacylglycerol O-acyltransferase 2)
- CPT1A (carnitine palmitoyltransferase 1A)
- APOA5 (apolipoprotein A5)
- LIPF (lipase F, gastric type)
- CETP (cholesteryl ester transfer protein)
- MOGAT3 (monoacylglycerol O-acyltransferase 3)
- MOGAT1 (monoacylglycerol O-acyltransferase 1)
- PLB1 (phospholipase B1)
- PNPLA3 (patatin like domain 3, 1-acylglycerol-3-phosphate O-acyltransferase)
- APOA1 (apolipoprotein A1)
- CPT2 (carnitine palmitoyltransferase 2)
- APOC3 (apolipoprotein C3)
- PNPLA4 (patatin like domain 4, phospholipase and triacylglycerol lipase)
- LIPC (lipase C, hepatic type)
